regulation of ion transmembrane transporter activity (GO:0032412)
Danio rerio, FishEnrichr library GO Biological Process 2018

Set type: genes annotated to a Gene Ontology biological process

Genes (17):
- ap1b1 (adaptor related protein complex 1 subunit beta 1)
- fxyd3 (FXYD domain containing ion transport regulator 3)
- fxyd6 (FXYD domain containing ion transport regulator 6)
- fxyd6l (FXYD domain containing ion transport regulator 6 like)
- ppifb (peptidylprolyl isomerase Fb)
- scn1ba (sodium channel, voltage-gated, type I, beta a)
- scn1bb (sodium channel, voltage-gated, type I, beta b)
- scn3b (sodium channel, voltage-gated, type III, beta)
- si:ch211-139a5
- si:ch211-210b2
- si:ch211-225p5
- si:dkey-262k9
- si:dkey-56f14
- wnk1a (WNK lysine deficient protein kinase 1a)
- wnk1b (WNK lysine deficient protein kinase 1b)
- wnk2 (WNK lysine deficient protein kinase 2)
- wnk4b (WNK lysine deficient protein kinase 4b)
